Organism: Bos taurus
Source: Gene Ontology annotations
Aspect: biological process
Further genes annotated only to more specific terms: 607
Evidence codes: IEA electronic annotation; ISS sequence or structural similarity

Genes annotated directly (2):
- TEK (TEK receptor tyrosine kinase): involved in, ISS
- FGF1 (fibroblast growth factor 1): involved in, ISS; IEA

Genes annotated directly: involved in, IEA (26):
- ABL1 (ABL proto-oncogene 1, non-receptor tyrosine kinase)
- AVPR2 (arginine vasopressin receptor 2)
- BMP6 (bone morphogenetic protein 6)
- CASR (calcium sensing receptor)
- CDH5 (cadherin 5)
- EFNA1 (ephrin A1)
- EPHA4 (EPH receptor A4)
- GRM5 (glutamate metabotropic receptor 5)
- HMGB1 (high mobility group box 1)
- JAK2 (Janus kinase 2)
- LAMTOR2 (late endosomal/lysosomal adaptor, MAPK and MTOR activator 2)
- LAMTOR3 (late endosomal/lysosomal adaptor, MAPK and MTOR activator 3)
- MID1 (midline 1)
- MID2 (midline 2)
- P2RX4 (purinergic receptor P2X 4)
- PDGFB (platelet derived growth factor subunit B)
- PDGFRB (platelet derived growth factor receptor beta)
- PECAM1 (platelet and endothelial cell adhesion molecule 1)
- PLCG2 (phospholipase C gamma 2)
- PLPP3 (phospholipid phosphatase 3)
- PTK2B (protein tyrosine kinase 2 beta)
- PTPRJ (protein tyrosine phosphatase receptor type J)
- SEMA4D (semaphorin 4D)
- TAB1 (TGF-beta activated kinase 1 (MAP3K7) binding protein 1)
- TNFSF11 (TNF superfamily member 11)
- VWF (von Willebrand factor)

GO term: positive regulation of intracellular signal transduction
Any process that activates or increases the frequency, rate or extent of intracellular signal transduction.
Identifier: GO:1902533
Synonyms: positive regulation of intracellular signaling chain; up regulation of intracellular signal transduction; up regulation of intracellular signaling chain; up-regulation of intracellular signal transduction; up-regulation of intracellular signaling chain; upregulation of intracellular signal transduction
Parent terms: is a positive regulation of signal transduction; is a regulation of intracellular signal transduction
Regulates: positively regulates intracellular signal transduction
Child terms with annotated genes: positive regulation of thyroid hormone receptor signaling pathway (1); positive regulation of TOR signaling (66); positive regulation of intracellular steroid hormone receptor signaling pathway (6); positive regulation of toll-like receptor 3 signaling pathway (4); positive regulation of toll-like receptor 7 signaling pathway (4); positive regulation of toll-like receptor 8 signaling pathway (2); positive regulation of toll-like receptor 9 signaling pathway (13); positive regulation of hippo signaling (10); positive regulation of peroxisome proliferator activated receptor signaling pathway (6); positive regulation of canonical NF-kappaB signal transduction (127); positive regulation of MAPK cascade (218); positive regulation of retinoic acid receptor signaling pathway (3); positive regulation of calcium-mediated signaling (21); positive regulation of small GTPase mediated signal transduction (45); positive regulation of phosphatidylinositol 3-kinase/protein kinase B signal transduction (88); positive regulation of SMAD protein signal transduction (22); positive regulation of stress-activated protein kinase signaling cascade (9); positive regulation of nucleotide-binding domain, leucine rich repeat containing receptor signaling pathway (4); positive regulation of vitamin D receptor signaling pathway (4); positive regulation of protein kinase C signaling (3); positive regulation of inflammasome-mediated signaling pathway (22); positive regulation of cGAS/STING signaling pathway (13); positive regulation of nitric oxide-cGMP mediated signal transduction (2); positive regulation of cAMP/PKA signal transduction (8); positive regulation of phospholipase C/protein kinase C signal transduction (1); positive regulation of endoplasmic reticulum unfolded protein response (4); positive regulation of MDA-5 signaling pathway (2); positive regulation of RIG-I signaling pathway (6); positive regulation of non-canonical NF-kappaB signal transduction (29); positive regulation of signal transduction by p53 class mediator (25); positive regulation of cell cycle checkpoint (7); positive regulation of hypoxia-inducible factor-1alpha signaling pathway (1); positive regulation of SREBP signaling pathway (2); positive regulation of intrinsic apoptotic signaling pathway (25)
